Transcription factor: ZNF695 (zinc finger protein 695)
Species: Homo sapiens
Database: ChEA3 tissue library, endocrine glands
Content: genes co-expressed with the factor in samples of this tissue

Co-expressed genes (300):
CHD1, ATAD2, DYRK3, PVR, ZBTB11, RALGAPA1P1, RBM15, ZNF35, E2F1, URB2, RP4-814D15.1, HASPIN, NUP58, DTL, SHOX2, CTD-2540L5.9, NUP153, ZNF670, C4orf46, RP11-18B3.2, XRCC3, FAM111B, SOCS4, ZNF878, MTND5P26,
B3GNT5, ZNF367, ZNF281, CELF1, RP11-235P11.1, MCM10, POLR3D, MTND4P32, MAGEA3, CTBP2P8, HMGB1P14, RBL1, GPR3, GNG12, ULBP3, TFRC, GNL2, COX6A1P2, CDC25A, ETF1, OCLM, FEM1C, PAICSP1, ZNF473, CBX5P1,
MAGEA2, RBM24, RASAL2, GAS2L3, LCORL, RLF, HACD2, IFRD1, LIN54, MAGEA2B, CDK2, AC002075.3, RP11-393I2.2, TAF4B, RAD18, PAQR3, CBL, HIF1A, NEU1, GEM, RELT, USP36, NEMP1, TAF9, SLC19A2,
RAB8B, SRFBP1, NUFIP2, PLEKHF2, AMD1, RBM27, E2F3, KPNA4, YBX1, VMA21, RCOR1, HEATR1, ZBTB34, ADAM20, TICRR, TMEM38B, TRMT61A, ENTPD7, NCAPG2, FANCB, KLHL11, TOR1B, ZNF887P, CCNT1, ELL,
CTDSPL2, NCR3LG1, XRCC2, HES4, ERCC6L, DUTP2, RP11-272L13.4, KIRREL1, HELLS, DNA2, EZH2, ADNP2, MCM7, RAD17P2, SLC16A1, PPP1R15A, SLC7A5P1, DNTTIP2, M6PR, EIF5A2, NPAT, PTBP3, PNP, MARK2P8, PDE12,
ADM, RP11-575G13.2, MAGEC2, FERMT2, TNFSF9, GCNT7, YWHAG, RPL21P121, RLIM, FOXD1, C9orf153, SLBP, ARL5B, RP11-156P1.2, WDR49, ZSCAN20, PTGS2, RP11-529H22.1, TMPRSS15, SCML1, CFHR3, ADAM21, SENP1, RP11-680G24.4, ODC1,
MAGEA12, TRPC4, MKLN1, RP11-767N6.2, GNA13, CCNE2, SLC3A2, MAPK6P3, FRAT2, ONECUT2, SIRT1, MMP16, CDC6, TLCD3A, PLD6, RPL7AP65, PSMD8, KLHL26, PDHA1P1, SLC7A5P2, RP11-225N10.3, CLDND1, TTI1, DDX20, FANCA,
PTAR1, UBE2S, IQCJ-SCHIP1, AKR7A2P1, BAG4, SET, MTCYBP32, AC009022.1, MYSM1, YES1, ZNF441, RNF103-CHMP3, RNF114, RPRD1B, RP11-30H9.1, MFAP3, CDCA4, OR2L1P, RBBP5, PTGER2, CTD-2410N18.5, TOP3A, CD70, MIMS1, KLHL15,
CABLES2, SGPP1, TOPORS, PI4K2A, KYAT1, CKS1BP3, ALYREF, EPHA5, UTP20, CDKN2A, MEX3B, GAPVD1, SPAG5, RRN3, LAMP2, KCTD4, SRP72P2, HRH1, SEC61A2, TYRO3P, ZNF805, RP11-59E19.3, PHB1P12, DIAPH3, RP11-392O18.2,
RRAGD, GPNMB, DOHH, AGFG1, CDC25C, CLIC4, ZSWIM6, LRRC8E, MTATP6P19, ARHGAP5, PWWP2A, RBM48P1, VPS18, NFIL3, SLC39A14, ADCY10, TXLNG, ZNF654, RBM12, QSOX2, HNRNPA1P68, RP11-330M2.4, GAD2, KRT18P54, FERP1,
RP11-201O14.1, AC004980.10, POLA1, SUCLA2P2, PPP1R15B, LRTM3, CCDC18, TAF5, PLK4, CRYZP1, SAR1A, ZNF680P1, TEX10, BAZ1B, ZNF322P1, ZBTB6, ZNF625-ZNF20, USP1, MTPN, ZNF146, MAFG, CSAG1, MAD2L2, RP11-30L15.4, OR4F13P,
FTH1P15, INSYN2A, SMCR8, TMED7-TICAM2, ATG14, AC092641.2, NOC2L, CDK5R1, FOXN2, HDGFL1, STRIP2, ZNF317, HS3ST3A1, HBS1L, CH507-236L23.2, CH507-338C24.2, WDR76, DONSON, AL590235.1, MAPK6, RP11-1070B7.3, BATF3, H2AX, MYH13, AC006486.9
